Organism: Homo sapiens
Source: Harmonizome dataset HMDB Metabolites of Enzymes
Set type: metabolite
Association: protein-metabolite associations by manual literature curation
Measurement: association by literature curation

Genes (34):
- APOA1 (apolipoprotein A1)
- APOA4 (apolipoprotein A4)
- APOA5 (apolipoprotein A5)
- APOB (apolipoprotein B)
- APOC3 (apolipoprotein C3)
- APOE (apolipoprotein E)
- CD36 (CD36 molecule (CD36 blood group))
- CEL (carboxyl ester lipase)
- CES1 (carboxylesterase 1)
- CETP (cholesteryl ester transfer protein)
- CPT1A (carnitine palmitoyltransferase 1A)
- CPT1B (carnitine palmitoyltransferase 1B)
- CPT2 (carnitine palmitoyltransferase 2)
- DGAT1 (diacylglycerol O-acyltransferase 1)
- DGAT2 (diacylglycerol O-acyltransferase 2)
- LIPA (lipase A, lysosomal acid type)
- LIPC (lipase C, hepatic type)
- LIPE (lipase E, hormone sensitive type)
- LIPF (lipase F, gastric type)
- LIPG (lipase G, endothelial type)
- LPL (lipoprotein lipase)
- MGLL (monoglyceride lipase)
- MOGAT1 (monoacylglycerol O-acyltransferase 1)
- MOGAT2 (monoacylglycerol O-acyltransferase 2)
- MOGAT3 (monoacylglycerol O-acyltransferase 3)
- MTTP (microsomal triglyceride transfer protein)
- P4HB (prolyl 4-hydroxylase subunit beta)
- PLB1 (phospholipase B1)
- PNLIP (pancreatic lipase)
- PNLIPRP1 (pancreatic lipase related protein 1)
- PNLIPRP2 (pancreatic lipase related protein 2 (gene/pseudogene))
- PNPLA3 (patatin like domain 3, 1-acylglycerol-3-phosphate O-acyltransferase)
- PNPLA4 (patatin like domain 4, phospholipase and triacylglycerol lipase)
- SLC27A1 (solute carrier family 27 member 1)

Set: TG(20:1(11Z)/18:3(9Z,12Z,15Z)/20:4(5Z,8Z,11Z,14Z))
Link: http://www.hmdb.ca/metabolites/HMDB50745
